Organism: Homo sapiens
Source: KEA3, PhosphoNetworks.rawKSI library
Content: substrates found on protein microarrays (PhosphoNetworks)

Substrates (15):
ASAP3 ATP2A2 BCKDHB BMX CAMK1D CAMKK1 GPANK1 LDHB MYCN MYF6 PIAS3 PPP2R5D PRKCD STK33 ZBTB7B

Kinase: CDK17 (cyclin dependent kinase 17)
